glucose import in response to insulin stimulus
Danio rerio, ZFIN single-gene phenotypes, by affected structure or process

The directed movement of the hexose monosaccharide glucose into a cell as a result of an insulin stimulus.

Identifier: GO:0044381
Synonyms: cellular glucose import in response to insulin stimulus
Parent terms: is a D-glucose import across plasma membrane; part of cellular response to insulin stimulus
Aspect: biological process

Genes whose perturbation gives this phenotype (1):
- slc2a12 (solute carrier family 2 member 12): (decreased process quality) WT + MO2-slc2a12 ZDB-PUB-141019-1
